Gene set: diacylglycerol kinase activity
Species: Homo sapiens
Database: Harmonizome dataset GO Molecular Function Annotations 2023
Description: Catalysis of the reaction: NTP + 1,2-diacylglycerol = NDP + 1,2-diacylglycerol-3-phosphate. (Gene Ontology, GO_0004143)
Link: http://amigo.geneontology.org/amigo/term/GO:0004143
Set type: molecular function
Association: gene-molecular function associations from curated gene annotations
Measurement: association by literature curation

Genes (11):
- AGK (acylglycerol kinase)
- DGKD (diacylglycerol kinase delta)
- DGKI (diacylglycerol kinase iota)
- DGKE (diacylglycerol kinase epsilon)
- DGKK (diacylglycerol kinase kappa)
- DGKZ (diacylglycerol kinase zeta)
- DGKB (diacylglycerol kinase beta)
- DGKA (diacylglycerol kinase alpha)
- DGKH (diacylglycerol kinase eta)
- DGKG (diacylglycerol kinase gamma)
- DGKQ (diacylglycerol kinase theta)
